GO term: prostaglandin biosynthetic process
Species: Sus scrofa
Database: Gene Ontology annotations
Description: The chemical reactions and pathways resulting in the formation of prostaglandins, any of a group of biologically active metabolites which contain a cyclopentane ring.
Identifier: GO:0001516
Synonyms: prostaglandin anabolism; prostaglandin biosynthesis; prostaglandin formation; prostaglandin synthesis
Parent terms: is a prostaglandin metabolic process; is a prostanoid biosynthetic process
Child terms with annotated genes: cyclooxygenase pathway (8)
Aspect: biological process
Evidence codes: IBA biological aspect of ancestor; IDA direct assay; IEA electronic annotation; ISS sequence or structural similarity

Genes annotated directly (5):
- PRXL2B (peroxiredoxin like 2B): involved in, IDA PMID:18006499; IBA; IEA
- PTGDS (prostaglandin D2 synthase): involved in, ISS
- PTGES3 (prostaglandin E synthase 3): involved in, IBA; IEA
- PTGIS (prostaglandin I2 synthase): involved in, IEA; IBA
- TBXAS1 (thromboxane A synthase 1): involved in, IEA; ISS

Genes annotated directly: involved in, IEA (6):
CD74, MIF, PNPLA8, PTGES2, PTGS1, PTGS2

Further genes annotated to more specific terms (2):
BDKRB1, CTHRC1
